Organism: Homo sapiens
Source: Harmonizome dataset GO Molecular Function Annotations 2025
Set type: molecular function
Association: gene-molecular function associations from curated gene annotations
Measurement: association by literature curation

Genes (11):
PLXNB2 PLXNA1 NRP2 NRP1 PLXNB1 PLXNC1 PLXNA4 PLXNA3 PLXNB3 PLXND1 PLXNA2

Set: semaphorin receptor activity
Combining with a semaphorin, and transmitting the signal from one side of the membrane to the other to initiate a change in cell activity. (Gene Ontology, GO_0017154)
Link: http://amigo.geneontology.org/amigo/term/GO:0017154
